transient neonatal diabetes mellitus
Rattus norvegicus, Alliance of Genome Resources disease annotations

A neonatal diabetes that is characterized by hyperglycemia during the neonatal period that remits during infancy but recurs in later life in most patients.

Identifier: DOID:0060334
Synonyms: DMTN; TNDM; TRANSITORY NEONATAL DIABETES MELLITUS
Parent terms: is a neonatal diabetes mellitus
Child terms with annotated genes: transient neonatal diabetes mellitus 3 (1); transient neonatal diabetes mellitus 1 (1); transient neonatal diabetes mellitus 2 (1)
Evidence codes: IEA electronic annotation

Associated genes (3):
- Abcc8 (ATP binding cassette subfamily C member 8): implicated via orthology, IEA based on Abcc8 (Mmu)
- Ins1 (insulin 1): implicated via orthology, IEA based on INS (Hsa)
- Ins2 (insulin 2): implicated via orthology, IEA based on INS (Hsa)

Further genes annotated to more specific terms (2):
Zfp57, Kcnj11
